# PD008862

Organism: Homo sapiens
Source: Probes & Drugs

Targets (12):
- ADRA2B (adrenoceptor alpha 2B): biochemical pActivity 5.28
- ADRA2C (adrenoceptor alpha 2C): biochemical pActivity 5.54
- HTR1A (5-hydroxytryptamine receptor 1A): biochemical pActivity 6.88
- HTR1B (5-hydroxytryptamine receptor 1B): biochemical pActivity 5.29
- HTR1D (5-hydroxytryptamine receptor 1D): biochemical pActivity 5.76
- HTR2A (5-hydroxytryptamine receptor 2A): biochemical pActivity 6.67
- HTR2B (5-hydroxytryptamine receptor 2B): biochemical pActivity 6.79
- HTR7 (5-hydroxytryptamine receptor 7): biochemical pActivity 5.91
- NISCH (nischarin): biochemical pActivity 6.12
- SIGMAR1 (sigma receptor chaperone 1): biochemical pActivity 5.02
- SLC6A4 (solute carrier family 6 member 4): biochemical pActivity 5.6
- TMEM97 (transmembrane protein 97): biochemical pActivity 5.52
